Organism: Rattus norvegicus
Source: miEAA, GO Annotations indirect mature

microRNAs (1):
rno-let-7d-5p

microRNA set: melanosome membrane (GO:0033162)
